Organism: Danio rerio
Source: Gene Ontology annotations
Aspect: biological process
Evidence codes: IEA electronic annotation

Genes annotated directly: involved in, IEA (6):
- abl1 (ABL proto-oncogene 1, non-receptor tyrosine kinase)
- adcy3a (adenylate cyclase 3a)
- adcy3b (adenylate cyclase 3b)
- atm (ATM serine/threonine kinase)
- hgfac (HGF activator)
- kat5b (lysine acetyltransferase 5b)

Further genes annotated to more specific terms (152):
gna14a, gsk3bb, cxcl8a, rap1ab, jak3, castor1, park7, tbc1d4, gnb5a, rgs9a, pik3r3a, si:ch73-335l21.1, chrna4a, insra, chrm1a, trarg1a, sesn3, dennd4c, insig1, gnrhr1, sstr2a, postnb, adprs, ptger2b, akr1a1b,
nos1, pik3r1, gnas, sod3b, hamp, tyk2, acod1, chrna1, traf6, ldlra, hagh, stat3, glp2r, cyp7a1, drd7, entpd2a.2, chrm5b, irs2b, tbc1d1, chrm4b, rgs8, htr2cl2, agtrap, drd4-rs, cxcl8b.1,
crhr2, cpeb1b, irs4a, il17c, chrm3a, gna15.4, akt3b, drd4a, lpin2, gnrhr4, entpd1, esr2a, glra1, psmb1, slc39a14, drd3, drd5a, chrna2b, akr1a1a, gatd1, ptprn2, pkmb, irak3, drd5b, c2cd5,
crhr1, htr2aa, rab13, gnb5b, tlr4ba, otop1, irs4b, gpr173, ache, gcgra, sesn4, crtc1a, tlr4al, crtc3, myod1, igf1rb, chrm5a, brinp3b, tlr4bb, pnkd, crtc2, entpd2b, ptger4b, ptprna, drd2l,
chrm2b, irak1, chrne, cygb1, drd1a, slc2a12, gsk3ba, chrng, si:dkey-211g8.6, prkci, lpin1b, jak1, il17d, cftr, irs1, shpk, chrm3b, romo1, gna15.2, agtr1b, otx2b, agtr1a, rap1b, cyp11a1.2, chrnb4,
sod1, esr2b, gnrhr3, ptprnb, si:ch211-284e13.4, nr4a3, chrm4a, bcar3, stxbp4, si:ch73-90p23.1, p2ry6, si:ch211-231m23.4, irs2a, prdx1, psmb9a, cyp2r1, abcc8, chrnb5a, tet3, chrnb2, pik3r3b, adh5l, tet1, grb10b, gper1,
cygb2, mb

GO term: cellular response to oxygen-containing compound
Any process that results in a change in state or activity of a cell (in terms of movement, secretion, enzyme production, gene expression, etc.) as a result of an oxygen-containing compound stimulus.
Identifier: GO:1901701
Synonyms: cellular response to oxygen molecular entity
Parent terms: is a cellular response to chemical stimulus; is a response to oxygen-containing compound
Child terms with annotated genes: cellular response to reactive oxygen species (8); cellular response to sterol (1); cellular response to lipopolysaccharide (16); cellular response to L-leucine (2); cellular response to retinoic acid (1); cellular response to vitamin D (2); cellular response to cAMP (5); cellular response to carbohydrate stimulus (6); cellular response to peptide hormone stimulus (50); cellular response to estradiol stimulus (5); cellular response to fatty acid (3); cellular response to catecholamine stimulus (18); cellular response to alcohol (10); cellular response to aldehyde (7); cellular response to ketone (9); cellular response to L-arginine (1); cellular response to acetylcholine (17); cellular response to pyrimidine ribonucleotide (1)
